# establishment of localization in cell

Organism: Danio rerio
Source: Gene Ontology annotations
Aspect: biological process
Further genes annotated only to more specific terms: 606
Evidence codes: IEA electronic annotation; IGI genetic interaction

Any process, occurring in a cell, that localizes a substance or cellular component. This may occur via movement, tethering or selective degradation.

Genes annotated directly (1):
- amotl2a (angiomotin like 2a): acts upstream of or within, IGI with csk PMID:17293535

Genes annotated directly: involved in, IEA (8):
bin1a, cracr2aa, cracr2ab, ift122, slc18a2, slc18a3a, slc18a3b, stxbp1a

Identifier: GO:0051649
Synonyms: establishment of localisation in cell
Parent terms: is a establishment of localization; part of cellular localization
Child terms with annotated genes: neurotransmitter secretion (31); synaptic vesicle exocytosis (23); iron import into cell (1); insulin secretion involved in cellular response to glucose stimulus (3); synaptic vesicle recycling (20); leukocyte degranulation (1); intracellular transport (507); protein insertion into mitochondrial membrane (5); establishment of spindle localization (24); establishment of vesicle localization (56); establishment of centrosome localization (1); establishment of Golgi localization (1); substrate localization to autophagosome (3); synaptic vesicle lumen acidification (3); neurotransmitter loading into synaptic vesicle (5); neurotransmitter reuptake (3); synaptic vesicle cycle (53); postsynaptic neurotransmitter receptor cycle (1); presynaptic endocytosis (16); postsynaptic endocytosis (2)
